Organism: Danio rerio
Source: Gene Ontology annotations
Aspect: molecular function
Evidence codes: IEA electronic annotation

Genes annotated directly (1):
- gne: enables, IEA

GO term: N-acylmannosamine kinase activity
Catalysis of the reaction: ATP + N-acyl-D-mannosamine = ADP + N-acyl-D-mannosamine 6-phosphate.
Identifier: GO:0009384
Parent terms: is a phosphotransferase activity, alcohol group as acceptor; is a carbohydrate kinase activity
